# mismatch repair complex

Organism: Dictyostelium discoideum
Source: Gene Ontology annotations
Aspect: cellular component
Evidence codes: IBA biological aspect of ancestor; IEA electronic annotation

Any complex formed of proteins that act in mismatch repair.

Genes annotated directly (3):
- mlh1 (MutL DNA mismatch repair protein): part of, IEA
- mlh3 (MutL DNA mismatch repair protein): part of, IEA; IBA
- pms1 (MutL DNA mismatch repair protein): part of, IEA

Further genes annotated to more specific terms (4):
msh2, msh4, msh3, msh6

Identifier: GO:0032300
Parent terms: is a protein-containing complex; part of intracellular anatomical structure
Child terms with annotated genes: MutSalpha complex (4); MutSbeta complex (2); MutLalpha complex (2)
